Organism: Drosophila melanogaster
Source: Alliance of Genome Resources disease annotations
Evidence codes: IEA electronic annotation

Associated genes (1):
- spn-A (spindle A): implicated via orthology, IEA based on RAD51 (Hsa)

Disease: Fanconi anemia complementation group R
A Fanconi anemia that has material basis in heterozygous mutation in the RAD51 gene on chromosome 15q15.
Identifier: DOID:0111090
Synonyms: Fanconi anemia of complementation group R; FANCR
Parent terms: is a autosomal dominant disease; is a Fanconi anemia
